synaptic transmission, glutamatergic (GO:0035249)
Caenorhabditis elegans, WormEnrichr library Coexpression Predicted GO Biological Process 2018

Set type: genes predicted for the term from their co-expression with genes already linked to it

Genes (200):
kin-1, egl-47, sta-1, tbc-8, grk-2, pde-1, ccb-1, M03C11.1, lite-1, F21D12.3, pde-4, mgl-3, gar-1, gpa-7, gpcp-1, lgc-38, nlp-14, acy-2, ceh-18, glc-3, ncx-4, egl-8, rbf-1, ptp-3, rab-3,
rga-6, cha-1, unc-80, snt-4, flp-1, lgc-56, unc-18, slo-1, unc-49, egl-2, unc-58, clip-1, mec-18, acr-2, pde-3, cho-1, dop-5, dop-2, cdka-1, unc-8, egl-19, gpa-3, cca-1, egl-3, unc-16,
sol-1, egl-36, cpna-5, tyra-3, madd-4, kin-2, cat-1, trk-1, glr-5, tom-1, F54C9.7, hif-1, rimb-1, glr-1, unc-104, tbc-18, camt-1, npr-27, unc-77, ubc-17, marc-5, lgc-41, unc-2, kcc-2, dkf-2,
che-12, twk-17, bug-1, npr-28, sulp-1, unc-43, acr-12, gbb-2, acy-1, mgl-2, kcnl-2, snt-3, ser-3, tax-6, frm-3, unc-10, eat-4, snet-1, cwp-5, npr-18, sbt-1, klu-1, sng-1, gnrr-4, dop-1,
aat-5, jph-1, tag-180, mec-7, unc-31, K09E9.4, egl-10, lron-14, lgc-50, daf-5, nmr-1, nlp-1, unc-103, unc-73, cal-4, aex-6, nca-2, jnk-1, unc-36, dlk-1, ckr-2, unc-41, dyn-1, klu-2, ida-1,
gcy-15, exc-7, daf-37, flp-9, lgc-57, snt-1, unc-64, twk-43, lgc-46, cccp-1, ncx-5, tpa-1, aex-3, kvs-1, npr-16, cmk-1, kin-29, dgk-1, gcy-8, cpna-4, lgc-58, tmc-1, nlg-1, trp-1, unc-17,
ceh-23, unc-14, ubc-21, lgc-4, unc-13, npr-3, flp-7, syd-1, abts-3, gcy-32, mec-9, pdfr-1, unc-79, cka-2, unc-9, snt-7, nhr-6, dyc-1, slo-2, unc-25, mec-4, lin-14, unc-7, olrn-1, qui-1,
tbc-16, mec-1, lin-2, ser-2, lad-2, ceh-24, unc-47, flp-18, gbb-1, scd-2, sad-1, dop-3, amt-3, F10E7.9, ptl-1, trp-2, plc-1, saeg-1, snn-1, egl-21, avr-14, twk-39, cab-1, gar-2, lgc-39
